PTH1R (Homo sapiens): relations recorded in curated interaction databases

PTH1R interacts with ABCA3 (BioGRID) [PMID 26186194]; ACAD10 (IntAct/BioGRID) [PMID 26186194, 28514442]; AGPAT3 (BioGRID) [PMID 26186194]; ALG10 (IntAct/BioGRID) [PMID 26186194, 28514442]; ALG6 (BioGRID) [PMID 26186194]; ARRB1 (HPRD) [PMID 12220636]; ATAD3C (BioGRID) [PMID 33961781]; ATM (BioGRID) [PMID 33961781]; ATP11C (IntAct/BioGRID) [PMID 26186194, 28514442]; ATP12A (IntAct/BioGRID) [PMID 26186194, 28514442]; ATP13A2 (IntAct/BioGRID) [PMID 26186194, 28514442]; ATP6V1H (BioGRID) [PMID 33961781]; ATRIP (BioGRID) [PMID 33961781]; BRI3BP (BioGRID) [PMID 26186194]; BTAF1 (BioGRID) [PMID 33961781]; CALM2 (IntAct) [PMID 15670850]; CAMK1 (BioGRID) [PMID 33961781]; CCPG1 (IntAct/BioGRID) [PMID 26186194, 28514442]; CERS6 (BioGRID) [PMID 26186194]; CLN3 (BioGRID) [PMID 26186194]; COQ8B (BioGRID) [PMID 33961781]; CTNNB1 (IntAct) [PMID 23124878]; CUX1 (BioGRID) [PMID 26186194]; CYP2S1 (BioGRID) [PMID 33961781]; DEGS1 (IntAct/BioGRID) [PMID 26186194, 28514442].
PTH1R interacts with DNAJC17 (IntAct/BioGRID) [PMID 26186194, 28514442]; DYM (BioGRID) [PMID 33961781]; EVI5L (IntAct/BioGRID) [PMID 26186194, 28514442]; EXOC6 (BioGRID) [PMID 33961781]; FADS1 (IntAct/BioGRID) [PMID 26186194, 28514442]; FAM118B (IntAct/BioGRID) [PMID 26186194, 28514442]; FASTKD1 (BioGRID) [PMID 33961781]; FIRRM (BioGRID) [PMID 26186194, 33961781]; GNAI1 (BioGRID) [PMID 16099817]; GNB1 (HPRD) [PMID 16099817]; GNG2 (HPRD) [PMID 16099817]; GOLGA5 (BioGRID) [PMID 33961781]; GPANK1 (IntAct/BioGRID) [PMID 32296183]; GPR50 (BioGRID) [PMID 33961781]; GUCD1 (IntAct/BioGRID) [PMID 32296183]; HOXA1 (IntAct/BioGRID) [PMID 32296183]; INTS1 (BioGRID) [PMID 33961781]; INTS12 (BioGRID) [PMID 33961781]; KCNJ8 (BioGRID) [PMID 26186194]; LPCAT3 (BioGRID) [PMID 33961781]; MBOAT7 (IntAct/BioGRID) [PMID 26186194, 28514442]; MGAT5B (BioGRID) [PMID 32296183]; MKRN3 (IntAct/BioGRID) [PMID 32296183]; MT-ND1 (BioGRID) [PMID 33961781]; MTX1 (BioGRID) [PMID 33961781].
PTH1R interacts with MZT2B (BioGRID) [PMID 33961781]; NHERF1 (BioGRID/HPRD) [PMID 12075354]; NHERF2 (BioGRID/HPRD) [PMID 12075354]; OPA1 (IntAct/BioGRID) [PMID 28514442]; ORMDL1 (BioGRID) [PMID 33961781]; PCNX3 (IntAct/BioGRID) [PMID 26186194, 28514442]; PDXDC1 (BioGRID) [PMID 33961781]; PIGM (BioGRID) [PMID 26186194]; PIGO (IntAct/BioGRID) [PMID 26186194, 28514442]; PTH (IntAct/BioGRID/HPRD) [PMID 9108031, 19674967]; PTHLH (IntAct/BioGRID/HPRD) [PMID 9108031, 19674967]; RETSAT (BioGRID) [PMID 26186194]; RINT1 (BioGRID) [PMID 33961781]; SGPP1 (IntAct/BioGRID) [PMID 26186194, 28514442]; SIDT2 (IntAct/BioGRID) [PMID 26186194, 28514442]; SLC12A4 (IntAct/BioGRID) [PMID 26186194, 28514442]; SLC12A7 (BioGRID) [PMID 26186194]; SLC12A9 (IntAct/BioGRID) [PMID 26186194, 28514442]; SLC16A2 (BioGRID) [PMID 26186194]; SLC22A14 (BioGRID) [PMID 33961781]; SLC25A17 (BioGRID) [PMID 26186194]; SLC27A3 (BioGRID) [PMID 26186194]; SLC30A1 (IntAct/BioGRID) [PMID 26186194, 28514442]; SLC44A1 (IntAct/BioGRID) [PMID 26186194, 28514442]; SLC47A1 (IntAct/BioGRID) [PMID 26186194, 28514442].
PTH1R interacts with SLC4A2 (IntAct/BioGRID) [PMID 26186194, 28514442]; SLC5A3 (BioGRID) [PMID 26186194]; SMARCC1 (IntAct/BioGRID) [PMID 32296183]; SOAT1 (IntAct/BioGRID) [PMID 26186194, 28514442]; SPPL2B (IntAct/BioGRID) [PMID 26186194, 28514442]; SREBF2 (BioGRID) [PMID 26186194]; STK16 (IntAct/BioGRID) [PMID 32296183]; TEKT4 (IntAct/BioGRID) [PMID 32296183]; TFB2M (BioGRID) [PMID 33961781]; TMX2 (IntAct/BioGRID) [PMID 26186194, 28514442]; UBC (BioGRID) [PMID 23314748]; UFL1 (BioGRID) [PMID 33961781]; YWHAH (IntAct/HPRD) [PMID 12595070].
PTH1R is in a complex with GNB1 (CORUM) [PMID 16099817]; GNG2 (CORUM) [PMID 16099817]; LRP6 (CORUM) [PMID 18981475]; NHERF1 (CORUM) [PMID 20656684]; PTH (CORUM) [PMID 18981475].